Organism: Aspergillus nidulans FGSC A4
Source: Gene Ontology annotations
Aspect: molecular function
Evidence codes: IBA biological aspect of ancestor; IEA electronic annotation

Genes annotated directly (4):
- ANIA_01524 (methylenetetrahydrofolate dehydrogenase (NAD(+))): enables, IEA
- ANIA_02998 (C-1-tetrahydrofolate synthase): enables, IEA
- ANIA_10896 (NAD(P)-dependent oxidoreductase): enables, IBA
- stcO: enables, IBA

Further genes annotated to more specific terms (11):
- ANIA_03596 (flavin reductase family protein)
- ANIA_04355 (pyrroline-5-carboxylate reductase)
- ANIA_05731 (bifunctional chorismate synthase/riboflavin reductase)
- ANIA_05883 (methylenetetrahydrofolate reductase (NAD(P)H) MET13)
- ANIA_06025 (pyrroline-5-carboxylate reductase family protein)
- ANIA_06108 (dihydrofolate reductase)
- ANIA_07387 (pyrroline-5-carboxylate reductase pcrA)
- ANIA_08215 (methylenetetrahydrofolate reductase (NAD(P)H) MET12)
- ANIA_09279 (pyrroline-5-carboxylate reductase family protein)
- lys9 (saccharopine dehydrogenase (NADP+, L-glutamate-forming))
- lysA

GO term: oxidoreductase activity, acting on the CH-NH group of donors, NAD or NADP as acceptor
Catalysis of an oxidation-reduction (redox) reaction in which a CH-NH group acts as a hydrogen or electron donor and reduces NAD or NADP.
Identifier: GO:0016646
Parent terms: is a oxidoreductase activity, acting on the CH-NH group of donors
Child terms with annotated genes: dihydrofolate reductase activity (1); methylenetetrahydrofolate dehydrogenase (NAD+) activity (1); methylenetetrahydrofolate dehydrogenase (NADP+) activity (2); methylenetetrahydrofolate reductase [NAD(P)H] activity (2); pyrroline-5-carboxylate reductase activity (4); saccharopine dehydrogenase activity (2); FMN reductase [NAD(P)H] activity (1); flavin reductase (NADH) activity (1); riboflavin reductase [NAD(P)H] activity (1)
